Organism: Rattus norvegicus
Source: miEAA, GO Annotations indirect mature

microRNAs (8):
rno-miR-99a-5p, rno-miR-146a-5p, rno-miR-34a-5p, rno-miR-34a-3p, rno-miR-494-3p, rno-miR-1-3p, rno-miR-29a-3p, rno-miR-208a-3p

microRNA set: positive regulation of BMP signaling pathway (GO:0030513)
